# TG(20:0/20:5(5Z,8Z,11Z,14Z,17Z)/20:5(5Z,8Z,11Z,14Z,17Z))

Organism: Homo sapiens
Source: Harmonizome dataset HMDB Metabolites of Enzymes
Set type: metabolite
Association: protein-metabolite associations by manual literature curation
Measurement: association by literature curation

Genes (34):
- APOA1 (apolipoprotein A1)
- APOA4 (apolipoprotein A4)
- APOA5 (apolipoprotein A5)
- APOB (apolipoprotein B)
- APOC3 (apolipoprotein C3)
- APOE (apolipoprotein E)
- CD36 (CD36 molecule (CD36 blood group))
- CEL (carboxyl ester lipase)
- CES1 (carboxylesterase 1)
- CETP (cholesteryl ester transfer protein)
- CPT1A (carnitine palmitoyltransferase 1A)
- CPT1B (carnitine palmitoyltransferase 1B)
- CPT2 (carnitine palmitoyltransferase 2)
- DGAT1 (diacylglycerol O-acyltransferase 1)
- DGAT2 (diacylglycerol O-acyltransferase 2)
- LIPA (lipase A, lysosomal acid type)
- LIPC (lipase C, hepatic type)
- LIPE (lipase E, hormone sensitive type)
- LIPF (lipase F, gastric type)
- LIPG (lipase G, endothelial type)
- LPL (lipoprotein lipase)
- MGLL (monoglyceride lipase)
- MOGAT1 (monoacylglycerol O-acyltransferase 1)
- MOGAT2 (monoacylglycerol O-acyltransferase 2)
- MOGAT3 (monoacylglycerol O-acyltransferase 3)
- MTTP (microsomal triglyceride transfer protein)
- P4HB (prolyl 4-hydroxylase subunit beta)
- PLB1 (phospholipase B1)
- PNLIP (pancreatic lipase)
- PNLIPRP1 (pancreatic lipase related protein 1)
- PNLIPRP2 (pancreatic lipase related protein 2 (gene/pseudogene))
- PNPLA3 (patatin like domain 3, 1-acylglycerol-3-phosphate O-acyltransferase)
- PNPLA4 (patatin like domain 4, phospholipase and triacylglycerol lipase)
- SLC27A1 (solute carrier family 27 member 1)

Link: http://www.hmdb.ca/metabolites/HMDB46175
